Organism: Homo sapiens
Source: ChEA3 tissue library, upper GI
Content: genes co-expressed with the factor in samples of this tissue

Co-expressed genes (300):
COL11A1, C14orf93, SLC25A39P1, RPA4, RPL9P31, NXT1P1, GCM2, MYL12BP2, CTD-3066C23.1, NDUFB4P1, KRTAP5-4, EEF1A1P36, RP11-1042B17.2, YWHAZP6, PTX3, DDO, RP11-417L14.1, PAMR1, ERGIC2, CCR10, RP11-156G14.6, YY2, RPL23AP43, PPP4R1L, ADAMTS5,
CNTN6, MAP10, RCBTB2, POSTN, COX7B2, RP11-781E19.1, RP11-457M11.6, AC130464.1, RP11-762H8.2, RP1-303A1.1, RP1-101G11.2, PSMD9, RP4-764D2.1, OSR1, VWDE, TRMT112, WBP4, BCL7A, ZNF625, GPX8, MARCKS, RPL31P35, SRSF7, RPL6P7, TSPAN10,
ZCCHC8, RP11-477G18.1, OFD1, RP11-302I18.1, AC108059.2, RP11-543P15.1, RBBP5, RPS12, ALCAM, RP11-463H24.1, MRPL49, PABIR1, RP11-163G10.2, NUCLEOLINP1, RP11-112J1.1, SLITRK5, BARX1, HSP90AA5P, NBPF2P, SULT2A1, ZG16B, MAK, NIPBL, PROX2, ZNF568,
RPL17P44, RPS3AP12, RP11-362F19.2, MEST, PEX10, NR2F1, TUSC3, ARL14EP, RP9, MEF2C, ADAT3, GABRB2, CCR4, LAIR1, RPS25, SP110, RP11-411B6.6, TTLL10, GNPTG, CDKL3, NKX3-2, MED4, DNLZ, RNGTT, TSPAN5,
RPL13AP23, LIMS1, ELL, RPL32P26, TGS1, SERPINB6, MAP1LC3B2, SPDYE17, GPR171, DPH5, RP11-144L1.8, MAMSTR, ATG10, ADAMTS3, YIF1A, CHM, ZC3H7A, UQCRBP1, NEFH, SPHK2, CHKB-CPT1B, CCDC152, FCGRT, KCNA4, AK6,
DAQB-143M3.10, TMPRSS7, ZNF790, NPRL2, SSB, NSL1, RPL19, SIAH3, LAPTM4A, SAMD11, NOL7, ETV2, CPLX3, INKA1, DHX36, ZFAND2A, ENO1P2, TTC14, UTP23, RP1-232L22__A.1, CASS4, AP006285.1, AP006285.2, RPAP3, IFITM2,
SPIN2B, GSTM5, TIMM22, RP11-564A8.4, CERS4, RP11-1036F1.1, CTD-2021K4.1, CARNMT1, ZNF273, CTF1, NPM1P4, OTUD6B, ATP6V0E1, BBX, AC005776.1, HGF, CD300LB, ZMYM6, SLC14A2, CTC-484M2.1, TIMP1, UBXN1, SMC3, NPIPA5, OVGP1,
FPR1, FNTA, DOK2, RNASE1, QRSL1, ZP3, COLEC10, DNAJB1, GPATCH2, PWP1, BTG3, ELOVL3, ZNF814, RP11-58A11.2, RNASET2, RP11-157L10.1, ATP8A2P1, RAB2A, ARAP3, CENPA, RP11-51F16.8, NF1P8, NPIPB6, C1QTNF4, RPS28,
MRPS36P1, YIPF3, RPS24, AL365202.1, SEC63, DDIT4, LZTS1, TCF7L1, PPHLN1, HSPE1P27, RPL22L1, CMYA5, RP11-478C6.6, RPL23AP61, BRI3, SPDYA, NSUN6, ANGPT1, RPL21P134, SLC35A3, VEZT, GRHPR, MRPL44, ZGRF1, PRL,
HMGB1, MTF2, TM2D3, TIAM2, LTC4S, CTC-359D24.3, RPL11, ATPAF1, RP11-548K12.2, AC020983.5, RASL11B, ERICH2, AC005086.2, C8orf44, DAB1, SPDYE7P, RPS27A, MMP16, N4BP2, APOC1, CEP152, RP11-101O6.2, EOLA2, RPS6P16, RP3-342P20.2,
LY96, DACT1, TNF, MRPL28, CRLF3, RBM20, POLR1B, TIMM13, CMTM3, CNTN4, SSX7, ZCCHC9, DHRSX, KBTBD11-OT1, CTHRC1, CNTROB, NRDE2, NCF4, COMMD4, HSD17B8, PLD4, SLC25A24, RWDD4, TFEC, SIRT3,
RCN3, NLRP8, WDR70, B3GLCT, MSI1, U2SURP, TIMM8B, VLDLR, BKGD, HOXB6, EIF1AX, BEST2, AC009967.3, RPF2, ZNF667, EMC4, NFIB, RERG, SMIM7, BPTF, TWIST2, ADAMTS7P4, VMO1, INTS8, WIPI2

Transcription factor: CEBPZ (CCAAT enhancer binding protein zeta)
